Organism: Homo sapiens
Source: Harmonizome dataset GeneRIF Biological Term Annotations
Set type: biological term
Association: gene-biological term associations from literature-supported statements describing functions of genes
Measurement: association by literature curation

Genes (2417):
A1CF, A2M, AADAC, ABCA1, ABCA2, ABCA3, ABCA4, ABCB1, ABCB10, ABCB6, ABCC1, ABCC3, ABCC8, ABCC9, ABCD1, ABCG2, ABI1, ABL1, ACADVL, ACAN, ACE, ACE2, ACIN1, ACKR3, ACP1,
ACP5, ACTA1, ACTA2, ACTB, ACTN4, ACTR2, ACTR3, ACVRL1, ADA, ADAM10, ADAM12, ADAM17, ADAM33, ADAM8, ADAMTS18, ADAMTS4, ADAR, ADCY5, ADD3, ADH1A, ADH1B, ADH7, ADIPOQ, ADIRF, ADM,
ADORA1, ADORA2A, ADORA2B, ADPRH, ADRB1, ADRB2, AFF1, AFF2, AFP, AGA, AGAP2, AGER, AGO2, AGPAT2, AGR2, AGT, AGTR1, AGTR2, AGXT, AHR, AHRR, AHSG, AIF1, AIRE, AJAP1,
AKAP4, AKR1B1, AKR1B10, AKT1, AKT1S1, AKT3, ALCAM, ALDH1A1, ALDOC, ALK, ALKBH2, ALMS1, ALOX15, ALOX5, ALPL, ALX4, AMACR, AMBN, AMBP, AMER1, AMFR, AMH, ANG, ANGPT1, ANGPT2,
ANGPTL3, ANK3, ANKH, ANKK1, ANO1, ANPEP, ANXA1, ANXA10, ANXA2, ANXA4, ANXA5, AOC3, AP4B1, APBA2, APBB1, APBB2, APC, APC2, APCS, APEX1, APLN, APLNR, APOA1, APOA2, APOA5,
APOB, APOBEC3B, APOBEC3G, APOC1, APOC3, APOD, APOE, APP, APPL1, APTX, AQP2, AQP3, AQP4, AR, ARF1, ARF4, ARF6, ARFGAP1, ARFGEF1, ARFGEF2, ARG1, ARG2, ARHGAP26, ARHGAP32, ARID1A,
ARID1B, ARID5B, ARL2BP, ARMS2, ARRB1, ARX, ASCL1, ASGR1, ASNS, ASPM, ASPSCR1, ASZ1, ATF3, ATF6, ATG12P1, ATG16L1, ATG3, ATL1, ATM, ATN1, ATOH1, ATP10A, ATP13A2, ATP2A2, ATP2B1,
ATP2B4, ATP6AP2, ATP6V0A4, ATP6V1B1, ATP7A, ATP7B, ATR, ATRX, ATXN1, ATXN2, ATXN3, ATXN7, AURKA, AURKAIP1, AURKB, AURKC, AVP, AVPR1A, AXIN1, AXIN2, AZGP1, B2M, B3GAT1, BABAM1, BACE1,
BAG1, BAG3, BAGE, BAK1, BARD1, BASP1, BAX, BCCIP, BCHE, BCL10, BCL11B, BCL2, BCL2A1, BCL2L1, BCL2L11, BCL9L, BCOR, BCR, BDKRB2, BDNF, BECN1, BEST1, BET1L, BGLAP, BID,
BIRC5, BLK, BLMH, BLNK, BLTP3B, BMI1, BMP1, BMP15, BMP2, BMP3, BMP4, BMP6, BMPER, BMPR1A, BNIP3, BOK, BRAF, BRCA1, BRCA2, BRD4, BRIP1, BSCL2, BSG, BST2, BTC,
BTF3, BTG2, BTK, BTRC, BUB1, BUB1B, C1QA, C1QC, C1QTNF5, C2, C3, C4B, C4BPA, C7, C9orf72, CA12, CA2, CA5A, CA9, CACNA1A, CACNA1C, CACNB2, CADM1, CALB2, CALCA,
CALCOCO2, CALM1, CALM2, CALR, CAMK1, CAMK4, CAMP, CAMTA1, CAPN1, CAPN10, CAPN3, CAPRIN1, CARD8, CARM1, CASK, CASP3, CASP6, CASP8, CASP8AP2, CASR, CAST, CAT, CAV1, CAV2, CBL,
CC2D1A, CCDC12, CCDC7, CCDC85B, CCDC88A, CCL11, CCL13, CCL14, CCL17, CCL18, CCL2, CCL20, CCL23, CCL24, CCL27, CCL5, CCL7, CCL8, CCN1, CCN2, CCN4, CCND1, CCND3, CCNE1, CCNL1,
CCNT1, CCR2, CCR5, CCR7, CD14, CD163, CD19, CD1A, CD1D, CD209, CD24, CD274, CD276, CD28, CD34, CD36, CD38, CD3E, CD3G, CD4, CD40, CD40LG, CD44, CD46, CD5,
CD55, CD63, CD68, CD69, CD7, CD74, CD80, CD81, CD82, CD84, CD8A, CD99, CDC20, CDC25A, CDC25B, CDC25C, CDC42, CDC6, CDC73, CDCA2, CDCA8, CDH1, CDH13, CDH17, CDH2,
CDH3, CDH4, CDH5, CDIPT, CDK1, CDK2, CDK4, CDK5, CDK5R1, CDK8, CDK9, CDKL5, CDKN1A, CDKN1B, CDKN1C, CDKN2A, CDKN2B, CDKN2D, CDT1, CDX1, CDX2, CEACAM1, CEACAM3, CEACAM5, CEBPA,
CEBPB, CEBPD, CENPA, CEP55, CERS3, CES2, CETP, CFAP418, CFB, CFH, CFI, CFL1, CFLAR, CFP, CFTR, CGA, CGB3, CGB5, CHAT, CHD5, CHEK1, CHEK2, CHFR, CHGA, CHGB,
CHI3L1, CHIT1, CHM, CHRM2, CHRNA3, CHRNA5, CHRNA9, CHRNB2, CHUK, CIDEC, CKAP2, CKB, CKM, CKS1BP7, CKS2, CLC, CLCN1, CLCN5, CLCN6, CLDN1, CLDN16, CLDN18, CLDN3, CLDN4, CLDN7,
CLIC1, CLIC4, CLN3, CLSTN1, CLTC, CLU, CMA1, CNOT12, CNR1, CNR2, CNTF, CNTNAP2, COL10A1, COL15A1, COL18A1, COL1A1, COL2A1, COL3A1, COL4A3, COL6A2, COL9A2, COLGALT1, COMP, COMT, COPA,
COPS5, CP, CPB2, CPEB1, CRABP2, CREB1, CREBBP, CREM, CRH, CRHR1, CRIM1, CRISP3, CRK, CRP, CRY2, CRYAB, CRYBA2, CRYGD, CSE1L, CSF1, CSF1R, CSF3, CSF3R, CSK, CSN1S1,
CST1, CST3, CSTA, CSTF2T, CTAG1B, CTBP1, CTDSPL, CTLA4, CTNNB1, CTNNBIP1, CTSA, CTSD, CTSE, CTSG, CTSS, CTTN, CUBN, CUL1, CUL3, CUX1, CWF19L1, CX3CL1, CX3CR1, CXADR, CXCL10,
CXCL12, CXCL14, CXCL16, CXCL17, CXCL5, CXCL8, CXCL9, CXCR1, CXCR3, CXCR4, CXCR5, CXXC4, CYBA, CYBB, CYP11A1, CYP11B2, CYP17A1, CYP19A1, CYP1A1, CYP1A2, CYP1B1, CYP21A2, CYP26A1, CYP27A1, CYP27B1,
CYP2A13, CYP2A6, CYP2B6, CYP2C19, CYP2C9, CYP2D6, CYP2E1, CYP3A4, CYP3A5, CYTL1, DAB2, DAB2IP, DAG1, DAGLA, DAPK1, DAXX, DAZL, DBT, DCLK1, DCLRE1C, DCN, DCTN1, DDB1, DDB2, DDR1,
DDX1, DDX17, DDX3X, DDX3Y, DDX43, DEFA1, DEFA5, DEFB1, DEFB4A, DEK, DEL22Q11.2, DENND2D, DERL1, DFFA, DGKZ, DHFR, DHX15, DIAPH1, DIDO1, DKK1, DKK3, DKK4, DLEC1, DLG4, DLGAP5,
DLL1, DLL4, DLX2, DMBT1, DMD, DMKN, DNAH12, DNAJA3, DNAJC13, DNAJC19, DNASE1, DNM1L, DNM2, DNMT1, DNMT3A, DNMT3B, DOC2B, DOCK8, DOK2, DOLK, DPEP1, DPP4, DPYD, DPYSL2, DPYSL3,
DRD2, DRD4, DSC2, DSP, DSPP, DTL, DTNBP1, DYRK1A, E2F1, EBAG9, EBF1, ECE1, ECRG4, ECT2, EDA2R, EDN1, EDNRA, EDNRB, EEA1, EEIG1, EFEMP1, EFEMP2, EGF, EGFR, EGLN1,
EGLN2, EGR1, EGR2, EHD1, EHD3, EHD4, EIF2A, EIF2AK2, EIF2AK3, EIF2AK4, EIF2B1, EIF2S1, EIF3E, EIF4E, EIF4EBP1, ELANE, ELK1, ELL, ELOVL5, EN2, ENG, ENO2, ENPP1, ENPP3, ENTPD5,
EP300, EPAS1, EPB41L3, EPCAM, EPHA1, EPHA2, EPHA3, EPHA7, EPHB1, EPHX1, EPO, EPOR, ERBB2, ERBB3, ERBB4, ERCC1, ERCC2, ERCC4, ERCC5, EREG, ERG, ERLIN1, ERN1, ERO1A, ERP29,
ERP44, ESR1, ESR2, ESRRA, ETHE1, ETS1, ETS2, ETV1, ETV4, ETV5, ETV6, EZH2, EZR, F11R, F2, F2R, F2RL2, F3, F5, F7, F8, FAAH, FABP1, FABP2, FABP3,
FABP4, FABP6, FADD, FADS1, FADS2, FANCC, FANCD2, FANCI, FAP, FAS, FASLG, FASN, FBN3, FBXL12, FBXO32, FBXO5, FBXW7, FCER2, FCGR1A, FCGR2A, FCGR2B, FCGR3A, FCGR3B, FCGRT, FCN1,
FCN2, FEM1A, FERMT1, FERMT3, FGA, FGB, FGF19, FGF2, FGF20, FGF21, FGF23, FGF3, FGF4, FGF7, FGFR1, FGFR2, FGFR3, FGFR4, FH, FHIT, FHL1, FIP1L1, FKBP15, FKBP1A, FLG,
FLII, FLNA, FLT1, FLT3, FLT3LG, FLT4, FMO1, FMR1, FN1, FNBP1L, FOLR1, FOLR2, FOS, FOSL1, FOXE3, FOXG1, FOXM1, FOXO1, FOXO3, FOXP2, FOXP3, FRMD7, FSCN1, FSCN2, FSHR,
FTH1, FTO, FUS, FUT1, FUT3, FUT5, FUT6, FXN, FXYD3, FYN, G3BP1, G6PC2, G6PD, GAB2, GABRA1, GABRA2, GABRA4, GABRA6, GADD45A, GADD45B, GAGE1, GAL, GALR1, GAP43, GAPDH,
GAS6, GAST, GATA1, GATA2, GATA3, GATA4, GATA5, GATA6, GBA1, GBE1, GBF1, GC, GCC1, GCH1, GCKR, GDF15, GDNF, GEM, GEN1, GFAP, GFER, GGA3, GGH, GGT1, GH1,
GH2, GHR, GHRL, GIPC1, GIPR, GJA1, GJB2, GKN1, GLI1, GLI2, GLI3, GLIPR1, GLRA1, GLRX, GLUL, GMIP, GMNN, GMPR, GNAQ, GNB3, GNLY, GNMT, GNRH1, GOLM1, GOSR2,
GP1BA, GP6, GPC3, GPER1, GPR143, GPSM1, GPT2, GPX1, GPX7, GRB2, GRHL2, GRIA1, GRIA2, GRIA3, GRIK5, GRIN2A, GRIN3A, GRK2, GRM1, GRM5, GRN, GRXCR2, GSDMA, GSK3B, GSN,
GSS, GSTA1, GSTM1, GSTP1, GSTT1, GTF2F1, GUCA1A, GUSB, GYG1, GZMB, H19, H2AX, H2BC21, H3-4, H4C16, HACE1, HAMP, HARS1, HAVCR1, HBA1, HBB, HBEGF, HCAR2, HCAR3, HCN1,
HDAC1, HDAC2, HDAC3, HDAC4, HDAC6, HELLS, HES1, HEXD, HFE, HGF, HGS, HHEX, HHIP, HIC1, HIF1A, HILPDA, HK2, HLA-A, HLA-B, HLA-C, HLA-DPA1, HLA-DPB1, HLA-DQA1, HLA-DQB1, HLA-DRA,
HLA-DRB1, HLA-DRB3, HLA-E, HLA-G, HLX, HMGA1, HMGA2, HMGB1, HMGCR, HMOX1, HNF1A, HNF1B, HNF4A, HNRNPA1, HNRNPC, HNRNPD, HNRNPF, HNRNPH1, HNRNPK, HNRNPL, HOXA1, HOXA10, HOXA13, HOXA6, HOXA7,
HOXA9, HOXB2, HOXB4, HOXB7, HOXC10, HOXC9, HOXD13, HOXD9, HP, HPGD, HPSE, HPSE2, HRAS, HRG, HSD11B2, HSD17B3, HSD3B1, HSP90AA1, HSP90AB1, HSP90B1, HSPA4, HSPA5, HSPA9, HSPB1, HSPB7,
HSPD1, HTATIP2, HTR1A, HTR2A, HTR2C, HTRA1, HTRA2, HTRA3, HTT, HVCN1, IAPP, ICA1, ICAM1, ICAM2, ICOS, ICOSLG, ID1, ID2, ID3, IDE, IDH1, IDH2, IDO1, IER3, IER5,
IFI16, IFITM1, IFITM2, IFITM3, IFNA1, IFNA2, IFNAR1, IFNB1, IFNG, IFNGR1, IFNGR2, IFNL1, IFNL3, IFNL4, IFNLR1, IFNW1, IFRD1, IGF1, IGF1R, IGF2, IGF2BP3, IGF2R, IGFALS, IGFBP1, IGFBP2,
IGFBP3, IGFBP4, IGFBP5, IGFBP7, IGH, IGHM, IGHMBP2, IHH, IKBKE, IKBKG, IKZF1, IL10, IL10RA, IL10RB, IL11, IL12B, IL13, IL13RA2, IL15, IL16, IL17A, IL17RE, IL18, IL18BP, IL1A,
IL1B, IL1R1, IL1RN, IL2, IL21, IL21R, IL22, IL23A, IL23R, IL27, IL2RA, IL2RB, IL3, IL33, IL33R, IL4, IL4R, IL5, IL6, IL6R, IL6ST, IL7, IL7R, ILF3, ING1,
INHA, INHBA, INHBB, INPP4A, INPP5B, INPP5D, INS, INSL3, INSM1, INSR, INVS, IRAK1, IREB2, IRF1, IRF3, IRF4, IRF5, IRF8, IRF9, IRGM, IRS1, IRS2, ISG15, ISL1, ITCH,
ITGA1, ITGA2, ITGA2B, ITGA3, ITGA4, ITGA5, ITGA6, ITGA9, ITGAL, ITGAM, ITGAV, ITGB1, ITGB2, ITGB3, ITGB4, ITGB7, ITIH5, ITK, ITLN1, ITPA, ITPKA, JAG2, JAK1, JAK2, JAK3,
JUN, KAT2B, KAT5, KCNA5, KCNC3, KCNC4, KCNE1, KCNH2, KCNJ11, KCNJ2, KCNJ3, KCNJ6, KCNJ8, KCNQ1, KCNQ1OT1, KCNQ2, KCNV2, KDM1A, KDM4C, KDM5B, KDR, KEAP1, KIAA0319, KIF11, KIF14,
KIF16B, KIF1B, KIF3A, KIF5A, KIFAP3, KIR2DL1, KIR2DS1, KIR3DS1, KISS1, KIT, KITLG, KL, KLC1, KLF13, KLF4, KLF5, KLF6, KLHL41, KLHL9, KLK13, KLK3, KLK5, KLK6, KLRC1, KLRG1,
KMO, KMT2A, KMT5A, KNG1, KPNA2, KRAS, KRT13, KRT14, KRT17, KRT18, KRT19, KRT20, KRT4, KRT7, KRT8, L1CAM, L1RE1, LAIR1, LAMA3, LAMC2, LARP7, LAT, LAT2, LCAT, LCK,
LCN2, LCP2, LDB3, LDHB, LDLR, LEFTY1, LEFTY2, LEP, LEPR, LGALS13, LGALS3, LGALS8, LGI1, LGR5, LHCGR, LHX2, LHX3, LIF, LIFR, LILRA3, LILRB1, LIN28A, LIN28B, LINGO1, LIPC,
LIPG, LMAN1, LMNA, LMNB1, LMO2, LMTK2, LOX, LPA, LPL, LPP, LRAT, LRIG1, LRP1, LRP5, LRP6, LRRK2, LSM14A, LTA, LTBP1, LTBR, LTF, LYL1, LYN, LYRM7, LYVE1,
MAFA, MAFB, MAG, MAGEA1, MAGEA12, MAGEA3, MAGED4B, MAK, MAL, MAMDC4, MAOA, MAOB, MAP1LC3A, MAP2, MAP2K1, MAP3K1, MAP3K3, MAPK1, MAPK14, MAPK3, MAPK7, MAPK8, MAPK9, MAPRE1, MAPT,
MARK4, MASP2, MB, MBL2, MBP, MC1R, MC3R, MC4R, MCAM, MCHR1, MCL1, MCM2, MDC1, MDK, MDM2, MDM4, MECP2, MED13L, MEF2C, MEGF10, MEIS2, MEN1, MERTK, MET, MFN2,
MGAT5, MGMT, MIA, MICA, MICB, MIF, MIR106B, MIR10A, MIR122, MIR125A, MIR125B2, MIR126, MIR1287, MIR129-2, MIR1290, MIR130A, MIR132, MIR135A1, MIR135B, MIR139, MIR140, MIR145, MIR148B, MIR16-1, MIR16-2,
MIR17, MIR17HG, MIR182, MIR185, MIR192, MIR193A, MIR195, MIR199A1, MIR199A2, MIR19B1, MIR200A, MIR203A, MIR20A, MIR20B, MIR21, MIR210, MIR214, MIR216A, MIR221, MIR223, MIR23A, MIR27B, MIR299, MIR29A, MIR29C,
MIR301A, MIR31, MIR338, MIR34B, MIR34C, MIR375, MIR421, MIR423, MIR429, MIR451A, MIR484, MIR499A, MIR502, MIR548C, MIR601, MIR657, MIR663A, MIR760, MIR92A1, MIR93, MKI67, MKRN3, MLANA, MLC1, MLEC,
MLH1, MLLT3, MMACHC, MMP1, MMP10, MMP11, MMP12, MMP13, MMP14, MMP19, MMP2, MMP26, MMP3, MMP7, MMP8, MMP9, MMUT, MOG, MPG, MPL, MPO, MPPE1, MPZ, MRC2, MRE11,
MRTFA, MS4A1, MSH2, MSH6, MSI1, MSI2, MSLN, MSN, MSTN, MSX1, MSX2, MT-ATP6, MT-CO2, MT-ND1, MT-ND3, MT1G, MTHFD1L, MTHFR, MTMR4, MTMR6, MTNR1A, MTNR1B, MTOR, MTRR, MTSS1,
MTUS1, MUC1, MUC16, MUC4, MUC5AC, MUS81, MVK, MX1, MYB, MYBPC3, MYC, MYCN, MYD88, MYH11, MYH2, MYH3, MYH7, MYO5B, MYO6, MYOC, MYOCD, MYOZ2, NACC1, NAGA, NAMPT,
NANOG, NAPSA, NAPSB, NAT1, NAT2, NBN, NCAM1, NCOA3, NCR3, NDC80, NDUFA13, NDUFAF1, NDUFAF5, NDUFV2, NECAP1, NECTIN4, NEFH, NEFL, NEK1, NEK6, NEK7, NEK8, NEK9, NELFE, NELL1,
NES, NEU1, NEU3, NEUROD1, NEWENTRY, NF1, NF2, NFAT5, NFATC3, NFE2, NFE2L2, NFIA, NFKB1, NFKB2, NFKBIA, NFYA, NGB, NHERF1, NIBAN1, NKX2-5, NKX3-1, NKX6-1, NLRP7, NME1, NNMT,
NOD2, NODAL, NOL11, NOLC1, NONO, NOP56, NOS1, NOS2, NOS3, NOTCH1, NOTCH2, NOTCH3, NOTCH4, NOX1, NPAT, NPC1, NPC2, NPFF, NPHP3, NPHS1, NPHS2, NPLOC4, NPM1, NPPA, NPPB,
NPR2, NPSR1, NPY, NPY2R, NQO1, NR0B2, NR1H3, NR1I3, NR2C2, NR2E3, NR2F2, NR3C1, NR3C2, NR4A1, NR4A2, NR4A3, NRAS, NRG1, NRG3, NRL, NSD2, NSF, NTF3, NTN1, NTRK1,
NTRK2, NTRK3, NTSR1, NUCLEOLIN, NUDT15, NUMA1, NUP210, OAT, OCLN, OCRL, ODAM, ODC1, OGG1, OGN, OIP5, OLR1, OMD, OPA1, OPHN1, OPRK1, OPRM1, OR51E1, ORMDL3, OTX1, OTX2,
OVGP1, OXT, OXTR, P2RX1, P2RX3, P2RX5, P2RX7, P2RY1, P2RY12, P2RY2, P4HB, PADI4, PAEP, PAF1, PAH, PAK1, PAK2, PALB2, PALLD, PAM16, PANK2, PAPPA, PARK7, PARN, PARP1,
PARVB, PATZ1, PAX3, PAX4, PAX5, PAX6, PBX1, PCA3, PCDH1, PCDH10, PCDH19, PCDH7, PCNA, PCSK9, PDCD1, PDCD1LG2, PDCD4, PDE3A, PDE4D, PDGFB, PDGFRA, PDGFRB, PDIA2, PDIA3, PDLIM1,
PDPN, PDX1, PEG10, PEPD, PER1, PER2, PER3, PF4, PGA3, PGAM1, PGC, PGF, PGR, PHB1, PHB2, PHF1, PHOX2B, PI4K2B, PIAS3, PIGA, PIGR, PIK3C3, PIK3CA, PIK3CG, PIKFYVE,
PIM1, PIN1, PINK1, PINX1, PIP5K1A, PITX3, PKD2, PLA2G2A, PLA2G4A, PLA2G6, PLA2G7, PLAC4, PLAT, PLAU, PLAUR, PLCB1, PLCD1, PLCE1, PLCG2, PLCZ1, PLD1, PLD2, PLEKHF2, PLG, PLK1,
PLK3, PLN, PLXNC1, PMEL, PML, PMM2, PMP22, PNKP, PNMA2, PODXL, POLE, POLG, POLH, POLR2A, POLR2E, POLR2G, POLR2M, POMT1, PON1, POPDC1, POR, POU1F1, POU5F1, PPARA, PPARG,
PPM1A, PPM1D, PPP1R13L, PPP3CA, PPP3CB, PPP4C, PPY, PRDM1, PRDM2, PRDX1, PRDX2, PRDX4, PRF1, PRG4, PRKAA1, PRKAB1, PRKACA, PRKAG2, PRKCA, PRKCB, PRKCE, PRKCG, PRKCI, PRKCZ, PRKD2,
PRKDC, PRKN, PRL, PRMT5, PRND, PRNP, PROC, PRODH, PROK1, PROKR1, PROKR2, PROM1, PROS1, PROZ, PRR15, PRSS2, PRTN3, PRX, PSAP, PSEN1, PSEN2, PSIP1, PSMD10, PSMD8, PSME1,
PSORS1C2, PTAFR, PTBP1, PTCH1, PTEN, PTGDS, PTGER2, PTGER4, PTGES, PTGS2, PTH, PTH1R, PTHLH, PTK2, PTK2B, PTP4A3, PTPN1, PTPN11, PTPN13, PTPN22, PTPN5, PTPN6, PTPRC, PTPRD, PTPRN2,
PTPRO, PTS, PTTG1, PTX3, PUM1, PXN, PYGB, RAB11FIP1, RAB1A, RAB1B, RAB22A, RAB27A, RAB2A, RAB31, RAB32, RAB38, RAB4A, RAB5A, RAB5B, RAB6A, RAB7A, RABIF, RAC1, RACGAP1, RACK1,
RAD23B, RAD50, RAD51, RAD51B, RAD51C, RAF1, RAN, RANBP1, RANBP9, RAP1GAP, RAPGEF3, RAPSN, RARA, RARB, RARRES1, RARRES2, RASSF1, RASSF2, RASSF5, RB1, RBFOX1, RBM20, RBP1, RBP3, RBP4,
RBPJ, RBSN, RBX1, RDH12, RECK, RECQL4, REG1A, REG4, RELA, RELN, REN, REST, RET, RETN, REV3L, RFX1, RFX6, RHD, RHO, RHOA, RHOBTB2, RHOC, RHOD, RIGI, RILP,
RIN3, RIOX2, RLBP1, RLN1, RLN2, RNASE3, RND3, RNF111, RNF146, RNF168, RNF19A, RNF2, RNF20, RNF8, RNU4ATAC, ROBO1, ROBO2, ROCK1, ROR1, ROR2, RORB, RPA1, RPA2, RPE65, RPGR,
RPL36, RPRM, RPS12, RPS21, RPS6, RPS6KA3, RPS6KA6, RPSA, RRAS2, RREB1, RRM2B, RRP36, RSAD2, RSF1, RSPO1, RTN3, RTN4, RUNX1, RUNX2, RUNX3, RXFP2, RXRA, RYR1, RYR2, RYR3,
S100A1, S100A11, S100A2, S100A4, S100A7, S100A8, S100A9, S100B, S100P, S1PR1, SAA1, SACS, SALL4, SAP18, SATB1, SBF2, SCARB1, SCG5, SCGB1A1, SCGB2A2, SCGB3A1, SCN2A, SCN3A, SCN5A, SCN8A,
SCN9A, SCNN1A, SCO1, SCO2, SDC1, SDCCAG8, SDHB, SECISBP2, SEL1L, SELE, SELENBP1, SELENOP, SELL, SELP, SELPLG, SEM1, SEMA4D, SEMG1, SEPTIN4, SEPTIN9, SERF1A, SERPINA1, SERPINA3, SERPINB3, SERPINB5,
SERPINE1, SERPINF1, SERPING1, SET, SETDB1, SFPQ, SFRP1, SFRP2, SFTPA1, SFTPB, SFTPC, SFTPD, SGCE, SGK1, SH2B3, SH2D1A, SH3PXD2A, SHANK2, SHBG, SHC1, SHH, SHMT1, SHOX, SHOX2, SIGLEC1,
SIGLEC7, SIGLEC9, SIGMAR1, SIRT1, SIRT3, SIRT6, SIX6, SKIL, SKP2, SLAMF1, SLC11A2, SLC16A2, SLC19A3, SLC1A2, SLC22A4, SLC22A6, SLC25A13, SLC26A4, SLC28A1, SLC2A1, SLC2A3, SLC2A4, SLC30A4, SLC30A6, SLC30A8,
SLC38A3, SLC39A1, SLC39A3, SLC39A4, SLC3A1, SLC3A2, SLC40A1, SLC46A1, SLC4A1, SLC4A4, SLC5A12, SLC5A5, SLC5A7, SLC5A8, SLC6A3, SLC6A4, SLC9A1, SLIT2, SLPI, SMAD1, SMAD3, SMAD4, SMAD6, SMAD7, SMARCA4,
SMARCAL1, SMARCB1, SMN1, SMURF2, SNAI1, SNAI2, SNCA, SNCAIP, SNCG, SNRNP70, SNX1, SNX16, SNX17, SNX27, SNX4, SNX5, SOCS3, SOD1, SOD2, SOD3, SON, SORL1, SORT1, SOS2, SOST,
SOX10, SOX13, SOX17, SOX2, SOX4, SOX9, SP1, SP100, SP3, SP4, SPAG9, SPARC, SPARCL1, SPAST, SPATA19, SPATA7, SPG11, SPHK1, SPI1, SPIB, SPINK1, SPINK5, SPINT1, SPMIP6, SPN,
SPP1, SPRTN, SPRY2, SPTBN1, SQSTM1, SRA1, SRC, SRD5A1, SRD5A2, SREBF1, SRF, SRGAP1, SRRT, SRSF3, SRSF6, SRSF9, SRY, SST, SSTR2, SSU72, ST13, ST14, ST8SIA1, ST8SIA4, STAM,
STAM2, STAMBP, STAMBPL1, STAR, STAT1, STAT3, STAT4, STAT5A, STAT5B, STAT6, STAU1, STC1, STMN1, STOML2, STRAP, STUB1, STX1A, STXBP1, STYK1, SULF1, SUMF1, SUMO1, SUN1, SYCP3, SYK,
SYMPK, SYNE1, SYNJ1, SYT6, SYVN1, TAC1, TAC3, TAF15, TAF3, TAF4, TAGLN, TAL1, TAP1, TARDBP, TBC1D10C, TBK1, TBX19, TBX2, TBX21, TBX3, TBXT, TCEA2, TCF21, TCF3, TCF4,
TCF7L2, TCL1A, TEK, TENT2, TERF2, TERT, TET2, TEX101, TFAM, TFAP2B, TFEB, TFF1, TFF3, TFPI, TFPI2, TFRC, TGFA, TGFB1, TGFB2, TGFB3, TGFBI, TGFBR1, TGFBR2, TGFBR3, TGM2,
TGM3, TH, THBD, THBS1, THEMIS, THPO, THRA, TIAM1, TIE1, TIMELESS, TIMM50, TIMP1, TIMP2, TIMP3, TIMP4, TK1, TK2, TLN1, TLR1, TLR2, TLR3, TLR4, TLR6, TLR7, TLR9,
TM4SF20, TMED2, TMEFF2, TMEM70, TMOD3, TMPRSS2, TMPRSS4, TNC, TNF, TNFAIP3, TNFAIP6, TNFRSF10A, TNFRSF10B, TNFRSF11A, TNFRSF11B, TNFRSF13B, TNFRSF18, TNFRSF1A, TNFRSF1B, TNFRSF25, TNFRSF6B, TNFRSF8, TNFSF10, TNFSF11, TNFSF12,
TNFSF13B, TNFSF14, TNFSF4, TNK2, TNKS, TNNI3, TNNT2, TNS4, TNXB, TOMM34, TOP1, TOP2A, TOPBP1, TOR1A, TOR1B, TP53, TP53BP1, TP63, TP73, TPI1, TPM2, TPM3, TPM4, TPMT, TPO,
TPPP, TRA, TRAF1, TRAF2, TRAF6, TRAP1, TRAPPC2, TRB, TRD, TREM1, TRG, TRIM21, TRIM33, TRIM37, TRIM5, TRIM62, TRIM63, TRMT10A, TRPA1, TRPC3, TRPC5, TRPS1, TRPV1, TSC2, TSG101,
TSGA10, TSLP, TTC7A, TTK, TTN, TTR, TUBB2A, TUBB3, TUBB4B, TULP1, TWIST1, TWNK, TXN, TXNDC5, TYMP, TYMS, TYR, U2AF2, UBC, UBE2Q2, UBE3A, UBTF, UCHL1, UCMA, UCN,
UFD1, UGT1A1, UGT1A9, UMOD, UMPS, UNC13B, UNC13D, UNC5C, UPF1, UPK3A, USF1, USF2, USH1C, USP10, USP22, USP7, UTP11, UTRN, VARS2, VAV1, VCAM1, VCAN, VCL, VCP, VDR,
VEGFA, VEGFC, VEGFD, VGF, VHL, VIL1, VIM, VIP, VKORC1, VPS13C, VPS45, VRK1, VSNL1, VTCN1, VWA2, WAS, WFDC2, WFS1, WIF1, WNK1, WNK2, WNT1, WNT11, WNT4, WNT5A,
WRN, WT1, WWOX, XBP1, XCR1, XDH, XIAP, XPC, XPO1, XRCC1, XRCC2, XRCC3, XRCC4, XRCC5, XRCC6, YBX1, YTHDC2, YWHAE, YWHAZ, YY1, ZAP70, ZAR1, ZBTB16, ZEB1, ZEB2,
ZFP57, ZFPM1, ZMPSTE24, ZMYND10, ZNF217, ZNF268, ZNF382, ZNF384, ZNF397, ZNF443, ZNF510, ZNF638, ZP1, ZP2, ZP3, ZSCAN31, ZYX

Gene list: early
